GO term: D5 dopamine receptor binding
Species: Macaca mulatta
Database: Gene Ontology annotations
Description: Binding to a D5 dopamine receptor.
Identifier: GO:0031752
Synonyms: D1B dopamine receptor binding
Parent terms: is a dopamine receptor binding
Aspect: molecular function
Evidence codes: IBA biological aspect of ancestor

Genes annotated directly (1):
- GNA12 (G protein subunit alpha 12): enables, IBA
